Disease: Thyroid Lymphoma
Species: Homo sapiens
Database: DisGeNET, all sources
UMLS: C1336753
Class: Neoplastic Process

Score below 0.1, mostly text-mined (20):
- TP53 (tumor protein p53)
- FAS (Fas cell surface death receptor)
- BCL2 (BCL2 apoptosis regulator)
- BRAF (B-Raf proto-oncogene, serine/threonine kinase)
- DAP (death associated protein)
- IL7 (interleukin 7)
- LAIR1 (leukocyte associated immunoglobulin like receptor 1)
- MYC (MYC proto-oncogene, bHLH transcription factor)
- ROR2 (ROR family WNT receptor 2)
- PAX5 (paired box 5)
- PIM1 (Pim-1 proto-oncogene, serine/threonine kinase)
- WNT5A (Wnt family member 5A)
- LONP1 (lon peptidase 1, mitochondrial)
- IGHV3OR16-7 (immunoglobulin heavy variable 3/OR16-7 (pseudogene))
- IGHV3-69-1 (immunoglobulin heavy variable 3-69-1 (pseudogene))
- HT (Hashimoto thyroiditis)
- LOC390714
- LOC102723407 (immunoglobulin heavy variable 4-38-2-like)
- LOC102724971 (putative V-set and immunoglobulin domain-containing-like protein IGHV4OR15-8)
- LOC105379528
